Gene list: Chiari malformation type 3
Species: Homo sapiens
Database: Enrichr library Rare Diseases AutoRIF Gene Lists
Set type: genes associated with a disease
Resource: https://amp.pharm.mssm.edu/geneshot/

Genes (79):
- CREBBP (CREB binding lysine acetyltransferase)
- TIMP1 (TIMP metallopeptidase inhibitor 1)
- GHRH (growth hormone releasing hormone)
- FBN1 (fibrillin 1)
- HESX1 (HESX homeobox 1)
- VIP (vasoactive intestinal peptide)
- REN (renin)
- TWIST1 (twist family bHLH transcription factor 1)
- PAFAH1B1 (platelet activating factor acetylhydrolase 1b regulatory subunit 1)
- GFAP (glial fibrillary acidic protein)
- GDF3 (growth differentiation factor 3)
- SRL (sarcalumenin)
- ICAM1 (intercellular adhesion molecule 1)
- OTX2 (orthodenticle homeobox 2)
- PAX3 (paired box 3)
- CAST (calpastatin)
- CDKN1C (cyclin dependent kinase inhibitor 1C)
- GHR (growth hormone receptor)
- PIK3CA (phosphatidylinositol-4,5-bisphosphate 3-kinase catalytic subunit alpha)
- GPC3 (glypican 3)
- C2 (complement C2)
- POLE (DNA polymerase epsilon, catalytic subunit)
- INHA (inhibin subunit alpha)
- C7 (complement C7)
- SCD (stearoyl-CoA desaturase)
- ARC (activity regulated cytoskeleton associated protein)
- TSHR (thyroid stimulating hormone receptor)
- MECP2 (methyl-CpG binding protein 2)
- OCRL (OCRL inositol polyphosphate-5-phosphatase)
- OSCAR (osteoclast associated Ig-like receptor)
- F2 (coagulation factor II, thrombin)
- RHO (rhodopsin)
- FH (fumarate hydratase)
- RBM33 (RNA binding motif protein 33)
- DMXL1 (Dmx like 1)
- ADCY9 (adenylate cyclase 9)
- FGFR3 (fibroblast growth factor receptor 3)
- SRI (sorcin)
- POU1F1 (POU class 1 homeobox 1)
- POU5F1 (POU class 5 homeobox 1)
- C5 (complement C5)
- NES (nestin)
- TCF3 (transcription factor 3)
- PROM1 (prominin 1)
- SHH (sonic hedgehog signaling molecule)
- AIDA (axin interactor, dorsalization associated)
- INPP5B (inositol polyphosphate-5-phosphatase B)
- BAD (BCL2 associated agonist of cell death)
- MMP3 (matrix metallopeptidase 3)
- PTN (pleiotrophin)
- FGFR1 (fibroblast growth factor receptor 1)
- DHCR7 (7-dehydrocholesterol reductase)
- FGF23 (fibroblast growth factor 23)
- FBN2 (fibrillin 2)
- CBLIF (cobalamin binding intrinsic factor)
- CFD (complement factor D)
- EBP (EBP cholestenol delta-isomerase)
- CHD7 (chromodomain helicase DNA binding protein 7)
- CASP3 (caspase 3)
- FGFR2 (fibroblast growth factor receptor 2)
- CRH (corticotropin releasing hormone)
- NUMB (NUMB endocytic adaptor protein)
- NSF (N-ethylmaleimide sensitive factor, vesicle fusing ATPase)
- ASPN (asporin)
- CTH (cystathionine gamma-lyase)
- YWHAE (tyrosine 3-monooxygenase/tryptophan 5-monooxygenase activation protein epsilon)
- CPM (carboxypeptidase M)
- AQP4 (aquaporin 4)
- LUM (lumican)
- GAN (gigaxonin)
- C6 (complement C6)
- C3 (complement C3)
- HRAS (HRas proto-oncogene, GTPase)
- IGFBP3 (insulin like growth factor binding protein 3)
- GDF6 (growth differentiation factor 6)
- ECD (ecdysoneless cell cycle regulator)
- NFIA (nuclear factor I A)
- STAR (steroidogenic acute regulatory protein)
- NF1 (neurofibromin 1)
